Transcription factor: ZNF641 (zinc finger protein 641)
Species: Homo sapiens
Database: ChEA3 tissue library, pancreas
Content: genes co-expressed with the factor in samples of this tissue

Co-expressed genes (300):
APC SETBP1 NCOA1 PCM1 DENND4A SOX5 EPB41L3 FRY FRS2 MAP2 CERKL ELL2 PARP8 DTNA SOX6 AFF1 FAM135A MTSS1 RASGRP1 IRAK4 DOP1A SENP6 CYP4V2 ARHGEF12 AP3B2
VPS13C TNKS USP34 CSNK1G1 ESRRG FNDC3A ENPP1 CADPS ZNF407 SOS2 TMOD2 UNC79 MYO3A GPRIN3 DSCAM LRRC4 PEG3 HELZ ANKRD17 SYNE1 TRIM2 TRPM7 ARFGEF1 HCFC2 SPTB
WDFY3 CACNA1D TNR XRN1 HIVEP2 TBC1D30 MTMR7 ZDHHC21 WDR7 COBLL1 WDFY2 RNF150 PDE3B JAKMIP2 PDE4DIP CLOCK CLASP2 RAPGEF4 KCND3 NR3C2 HERC1 MTMR3 NCAM1 UBR3 CHRNB2
ST18 DENND4C MYO16 SEC24D PLEKHM3 EYA3 HS6ST3 PHF3 NRCAM SPG11 RICTOR VWA5A MYO5A USP47 GALNT13 VEZF1 ZFP3 NRXN1 ATG2B SMAD4 HYDIN2 AFF4 GRK3 BRAF PTK2
ST8SIA3 SNX29 MAPK10 SECISBP2L MON2 ATP9A TBC1D9 STXBP5 NR2C2 RAB3B KL KMT2C PDZD8 RCAN3 SIK3 BLTP1 TP53BP1 NFASC UBR1 FNIP2 PRR14L PPP2R2B PGR KIF21A TMEM178B
MACO1 FAM135B LPGAT1 STAM2 ARHGEF9 LATS1 KCNAB1 SLC7A14 SLC6A4 TET2 SEMA5A ASH1L PIK3C3 MAP7 ARFGEF3 TMED8 ZFP28 VPS13D TECTA SPPL2A SMARCA2 NLGN1 TAPT1 LRRTM2 FAM167A
CCDC149 ABLIM1 PLEKHA1 RPS6KA3 ELAPOR1 CA10 PAK3 ZNF542P MYO1B ZDHHC2 RGS7 NUDT3 DIP2B SLC4A10 AP1G1 ARHGAP24 ENPP2 PARM1 TACC1 LCOR GIGYF2 SLC7A2 RGPD6 CNTNAP5 USP15
SETD2 HECW2 RAB3IP ITPR1 USF3 MCPH1 CLSTN2 SEC31A PLXNC1 FAM13C AKAP6 GOLM2 FOXO1 TTC39A KIF5A COG6 ENAM SESN1 UNC80 STAT4 PLPPR4 KLF7 LONRF2 AFTPH MEIS1
ATP10D PBRM1 GPATCH2L CREB3L2 SEC24B SERPINA10 KDM7A ZSWIM5 STXBP5L IL6ST CACNB2 ABAT HEATR5B ELF2 MSI2 SAR1B ATP6V0A2 GRIK2 CSRNP3 CCSER2 ZNF135 SCN8A PAFAH1B1 FGF12 WAC
DNAJC6 JAK1 REV3L TSPYL3 SATB1 VPS54 GPR75 SLC8A3 RAB3GAP2 RAB21 CALM1 KDM4C GDAP1 TIAM1 BRAP DYRK1A KAT6A ULK4 HOOK1 EIF4E3 SDR42E1 SVOP RP11-407N17.3 CNTN1 CYP2C8
AKAP11 CPEB4 ATP6V1B2 AGFG1 RANBP2 KIDINS220 ZZEF1 ARFGEF2 GPR158 SYP KANSL1L RAB30 SETX JMJD1C MYCBP2 MAGI2 SKIC3 LIG4 LONP2 MBD5 ZKSCAN7 EPB41L4B ALK YPEL2 EPM2AIP1
NOL4 PLCL2 GRIA3 RUNX1T1 TENM4 RAB33B PJA2 RIMS2 DYRK2 MAP3K2 PRKAR1A VPS13A RAB27A TMEM132D BSN SIK2 ARNT2 SCN3B MFSD6 USP38 RALGAPA1 ERC1 RNF111 DMXL1 HIPK3
